gamma-aminobutyric acid secretion, neurotransmission
Rattus norvegicus, Gene Ontology annotations

The regulated release of gamma-aminobutyric acid by a cell, in which the gamma-aminobutyric acid acts as a neurotransmitter.

Identifier: GO:0061534
Parent terms: is a neurotransmitter secretion; is a gamma-aminobutyric acid secretion; part of synaptic transmission, GABAergic
Aspect: biological process
Evidence codes: IMP mutant phenotype; ISO sequence orthology

Genes annotated directly (5):
- Best1 (bestrophin 1): involved in, ISO
- Crh (corticotropin releasing hormone): involved in, IMP PMID:22153590
- Nf1 (neurofibromin 1): acts upstream of or within, ISO
- Pak1 (p21 (RAC1) activated kinase 1): acts upstream of or within, ISO
- Pnoc (prepronociceptin): involved in, IMP PMID:22153590
